Disease: familial juvenile hyperuricemic nephropathy type 2
Species: Homo sapiens
Database: GenCC gene-disease validity submissions
Identifier: MONDO:0013128

Genes (1):
- REN (renin): definitive (autosomal dominant, Ambry Genetics); definitive (autosomal dominant, ClinGen) PMID:19664745 PMID:21084044; strong (autosomal dominant, Labcorp Genetics (formerly Invitae)) PMID:19664745 PMID:21084044; supportive (autosomal dominant, Orphanet) PMID:21473025; 1 more
